# collagen type IX trimer

Organism: Xenopus tropicalis
Source: Gene Ontology annotations
Aspect: cellular component
Evidence codes: IBA biological aspect of ancestor

A collagen heterotrimer containing type IX alpha chains in alpha1(IX)alpha2(IX)alpha3(IX) trimers; type IX collagen triple helices associate to form a structure that links glycosaminoglycans to type II collagen fibrils.

Genes annotated directly (3):
- col9a1 (collagen, type IX, alpha 1): part of, IBA
- col9a2 (collagen, type IX, alpha 2): part of, IBA
- col9a3 (collagen, type IX, alpha 3): part of, IBA

Identifier: GO:0005594
Parent terms: is a FACIT collagen trimer
